# mmu-miR-5111

Organism: Mus musculus
Source: Enrichr library TargetScan microRNA 2017
Set type: predicted targets of a microRNA
Resource: http://www.targetscan.org/

Genes (335):
Aak1, Abhd13, Abi2, Abl1, Abr, Acap3, Adam12, Adam9, Adamts19, Adamtsl1, Add2, Adra2b, Agfg1, Agfg2, Aip, Ajuba, Akap13, Amn1, Angptl2, Ankrd33b, Ankrd52, Ap1g1, Ap2a2, Ap3m2, Arhgap6,
Arhgef4, Arl4c, Arl5a, Armcx1, Arsb, Asb7, Atf1, Atp2b3, Atp7b, Atxn1, Aunip, Baalc, Bbs10, Bmpr1b, C10ORF88, C16ORF54, C16ORF86, C1s1, C5ORF64, Ca12, Calb1, Caln1, Calu, Camk2n1, Camsap1,
Cbln1, Ccnd2, Ccng2, Ccsap, Cd83, Cd93, Cdc14a, Cdk17, Cdk5r1, Cds1, Cemip2, Cend1, Cep152, Cep63, Cers5, Ces5a, Cfap263, Chad, Chmp4b, Chst12, Clic5, Clmp, Cox6c, Cpox, Cpsf6,
Crh, Csk, Ctcfl, Cttnbp2nl, Dach1, Dact2, Dcaf7, Ddah1, Dhdds, Dip2b, Diras2, Dtwd1, Edem1, Eeig2, Enah, Enpp4, Eps15, Eps8l1, Ermp1, Errfi1, Extl3, Fam110b, Fam193a, Fam3c, Fam78a,
Fbn1, Fbxo28, Fcrla, Fcrl1, Fermt2, Fgf1, Fhip2a, Fndc1, Fndc3a, Fndc7, Fnta, Fzd3, Galnt16, Garem2, Garin1a, Gfpt1, Gldc, Glrx5, Glul, Gns, Golga7b, Got2, Gpc6, Gpr63, Grina, H2aj,
Hdgf, Hmx1, Hnrnph1, Hoxb5, Hsf5, Hspa2, Igf2bp2, Igfbp5, Insig2, Ip6k3, Irs1, Kcna6, Kcnh1, Kif5c, Klhl29, Klhl3, Kmt2a, Kpna1, Kras, Krt12, Krt79, Larp1, Ldah, Lgi2, Limd2,
Lmbr1, Lmx1b, Lrrc20, Lrrc8c, Lrrtm1, Lrrtm2, Macroh2a1, Mafk, Mamdc2, Mapk10, Mapk6, Marchf5, Mbtps2, Meltf, Mga, Mkrn1, Mocs2, Mrtfa, Msl2, Mtmr12, Mtmr9, Mturn, Naa30, Ncf2, Ncoa1,
Ncor2, Nebl, Necap1, Nek6, Neurl1b, Nfe2l1, Nfix, Nhlrc3, Nkd1, Nkx2-5, Nkx2-9, Nrep, Nsd1, Nt5dc3, Osr1, Pafah2, Palld, Panx1, Pbx3, Pcdha9, Pdcd6ip, Pdia3, Pdlim2, Peak1, Phactr4,
Phc2, Phf6, Phlda2, Pik3ip1, Pitx1, Pknox2, Pla2g12a, Pld2, Plxdc1, Pmpcb, Rpa2, Pou2f2, Ppcdc, Ppp1r2, Ppp2cb, Ppp2r5c, Prkacb, Prlr, Proser1, Prr18, Ptp4a1, Ptpn2, Ptpn22, Tns1, Rab11fip3,
Rab40c, Rabgef1, Rasgrp1, Rassf6, Rbm18, Rbm42, Rbpj, Rbpms2, Rcan2, Reep5, Rgl1, Rimbp2, Ripk4, Rnf40, Robo4, Rps6kc1, Rragd, Rrp15, Rrp36, Rspo2, Rtf1, Ryr2, S1pr3, Sap30l, Sash1,
Sdk1, Sema4c, Senp5, Sertad4, Setd7, Sh2d3c, Sipa1l2, Slc11a1, Slc17a6, Slc24a2, Slc26a2, Slc31a1, Slc43a2, Slc5a3, Slc7a11, Slc7a14, Smad2, Snn, Socs3, Sox12, Sp6, Spg7, Sphkap, Sptbn1, Add1,
Srek1ip1, Srgap1, Ssr1, Ssx2ip, Stard3nl, Stat5b, Stbd1, Stk24, Stk38, Stn1, Szrd1, Tac1, Tanc2, Tceanc2, Tcf20, Tcf7l1, Tenm1, Tent5a, Tktl1, Tlcd5, Tle4, Tmem101, Tmem109, Tmem123, Tmem150c,
Tmem170b, Tnfaip1, Tnfsf11, Tnrc6a, Tpr, Trak1, Trhde, Trim66, Trip11, Tsen34, Ttc7, Twsg1, Ube2b, Ubfd1, Ubqln4, Ubr3, Usp13, Vamp1, Vcf1, Wasf2, Wnk1, Wnt1, Wnt10a, Xrn1, Zbtb34,
Zbtb41, Zbtb7a, Zdhhc22, Zfp148, Zfp579, Zfr, Zic4, Znfx1, Zpld1
